Organism: Homo sapiens
Source: Harmonizome dataset Pathway Commons Protein-Protein Interactions
Set type: interacting protein
Association: protein-protein associations from low-throughput or high-throughput protein-protein interaction data
Measurement: association by data aggregation

Genes (2):
- APP (amyloid beta precursor protein)
- EXOC1 (exocyst complex component 1)

Gene list: COLEC12
collectin sub-family member 12. This gene encodes a member of the C-lectin family, proteins that possess collagen-like sequences and carbohydrate recognition domains. This protein is a scavenger receptor, a cell surface glycoprotein that displays several functions associated with host defense. It can bind to carbohydrate antigens on microorganisms, facilitating their recognition and removal. It also mediates the recognition, internalization, and degradation of oxidatively modified low density lipoprotein by vascular endothelial cells. [provided by RefSeq, Oct 2011] (NCBI Entrez Gene Database, 81035)
Link: http://www.ncbi.nlm.nih.gov/gene/81035
